Organism: Candida dubliniensis CD36
Source: Gene Ontology annotations
Aspect: biological process
Evidence codes: IEA electronic annotation

Genes annotated directly (2):
- DAC1 (Dac1p): acts upstream of or within, IEA
- NAG1 (Nag1p): acts upstream of or within, IEA

GO term: N-acetylglucosamine metabolic process
The chemical reactions and pathways involving N-acetylglucosamine. The D isomer is a common structural unit of glycoproteins in plants, bacteria and animals; it is often the terminal sugar of an oligosaccharide group of a glycoprotein.
Identifier: GO:0006044
Synonyms: N-acetylglucosamine metabolism
Parent terms: is a amino sugar metabolic process
